GO term: ditrans,polycis-polyprenyl diphosphate synthase [(2E,6E)-farnesyl diphosphate specific] activity
Species: Schizosaccharomyces pombe
Database: Gene Ontology annotations
Description: Catalysis of the reaction: (2E,6E)-farnesyl diphosphate + n isopentenyl diphosphate = a di-trans,poly-cis-polyprenyl diphosphate + n diphosphate.
Identifier: GO:0045547
Synonyms: dehydrodolichyl diphosphate synthase activity
Parent terms: is a prenyl diphosphate synthase activity
Aspect: molecular function
Evidence codes: IBA biological aspect of ancestor; IDA direct assay; IEA electronic annotation

Genes annotated directly (2):
- nus1 (ditrans,polycis-decaprenylcistransferase): contributes to, IDA PMID:25066056; IBA | enables, IEA
- rer2 (cis-prenyltransferase): contributes to, IDA PMID:25066056; IBA | enables, IEA
